Organism: Homo sapiens
Source: Enrichr library Rummagene signatures
Set type: gene sets mined from supplementary tables of open-access papers
Resource: https://rummagene.com/

Labelled up (86):
- ADGRE1 (adhesion G protein-coupled receptor E1)
- ADGRG6 (adhesion G protein-coupled receptor G6)
- AK4 (adenylate kinase 4)
- AK4P3 (adenylate kinase 4 pseudogene 3)
- BDNF (brain derived neurotrophic factor)
- BHLHE40 (basic helix-loop-helix family member e40)
- BST2 (bone marrow stromal cell antigen 2)
- CA12 (carbonic anhydrase 12)
- CASP1 (caspase 1)
- CCL2 (C-C motif chemokine ligand 2)
- CCNG2 (cyclin G2)
- CD24 (CD24 molecule)
- COL6A2 (collagen type VI alpha 2 chain)
- CSTA (cystatin A)
- CXCL1 (C-X-C motif chemokine ligand 1)
- CXCL2 (C-X-C motif chemokine ligand 2)
- CXCL3 (C-X-C motif chemokine ligand 3)
- DNAJB4 (DnaJ heat shock protein family (Hsp40) member B4)
- DUSP1 (dual specificity phosphatase 1)
- EFEMP1 (EGF-like fibulin extracellular matrix protein 1)
- FHL1 (four and a half LIM domains 1)
- FICD (FIC domain protein adenylyltransferase)
- HTR2C (5-hydroxytryptamine receptor 2C)
- IFIT2 (interferon induced protein with tetratricopeptide repeats 2)
- IFIT3 (interferon induced protein with tetratricopeptide repeats 3)
- IGF2R (insulin like growth factor 2 receptor)
- IL11 (interleukin 11)
- IL1B (interleukin 1 beta)
- IL6 (interleukin 6)
- IL7R (interleukin 7 receptor)
- INHBA (inhibin subunit beta A)
- INHBE (inhibin subunit beta E)
- KLF7 (KLF transcription factor 7)
- KRT81 (keratin 81)
- L3MBTL1 (L3MBTL histone methyl-lysine binding protein 1)
- LIF (LIF interleukin 6 family cytokine)
- LIMCH1 (LIM and calponin homology domains 1)
- LIPA (lipase A, lysosomal acid type)
- LSS (lanosterol synthase)
- LZTFL1 (leucine zipper transcription factor like 1)
- MATN2 (matrilin 2)
- MCMBP (minichromosome maintenance complex binding protein)
- MMP10 (matrix metallopeptidase 10)
- MPZL2 (myelin protein zero like 2)
- NEDD9 (neural precursor cell expressed, developmentally down-regulated 9)
- NPC1 (NPC intracellular cholesterol transporter 1)
- NR2F1 (nuclear receptor subfamily 2 group F member 1)
- OAS1 (2'-5'-oligoadenylate synthetase 1)
- OSMR (oncostatin M receptor)
- PDE10A (phosphodiesterase 10A)
- PDE4B (phosphodiesterase 4B)
- PELI2 (pellino E3 ubiquitin protein ligase family member 2)
- PIR (pirin)
- PLAT (plasminogen activator, tissue type)
- PPME1 (protein phosphatase methylesterase 1)
- PRSS1 (serine protease 1)
- PRSS2 (serine protease 2)
- PRSS3 (serine protease 3)
- PRSS3P2 (PRSS3 pseudogene 2)
- PTK6 (protein tyrosine kinase 6)
- QPCT (glutaminyl-peptide cyclotransferase)
- RARG (retinoic acid receptor gamma)
- SEC14L2 (SEC14 like lipid binding 2)
- SHANK2 (SH3 and multiple ankyrin repeat domains 2)
- SLC16A1 (solute carrier family 16 member 1)
- SLC33A1 (solute carrier family 33 member 1)
- SLCO1B1 (solute carrier organic anion transporter family member 1B1)
- SLCO1B3 (solute carrier organic anion transporter family member 1B3)
- SLCO1B7 (solute carrier organic anion transporter family member 1B7 (putative))
- SPAG4 (sperm associated antigen 4)
- SQLE (squalene epoxidase)
- SQSTM1 (sequestosome 1)
- ST3GAL6 (ST3 beta-galactoside alpha-2,3-sialyltransferase 6)
- STC1 (stanniocalcin 1)
- STXBP6 (syntaxin binding protein 6)
- SULT1C2 (sulfotransferase family 1C member 2)
- TCF7L2 (transcription factor 7 like 2)
- TCIM (transcriptional and immune response regulator)
- TFF1 (trefoil factor 1)
- TGFB2 (transforming growth factor beta 2)
- TGFBI (transforming growth factor beta induced)
- TIGAR (TP53 induced glycolysis regulatory phosphatase)
- TMEM132A (transmembrane protein 132A)
- TMEM158 (transmembrane protein 158)
- TNFSF15 (TNF superfamily member 15)
- TNS1 (tensin 1)

Set: PMC4608010-srep15184-s1.xls-commonGenes UP DN Targets-Genes Up-Regulated In MDA-MB-231 Cells Breast Cancer After Knockdown Of SATB1 GeneID 6304 By RNAi
Study: PMC4608010
